# HOXB1 (homeobox B1)

Organism: Homo sapiens
Source: ChEA3, ARCHS4 co-expression library
Content: the 300 genes whose expression follows the factor's most closely across public RNA-seq samples

Co-expressed genes (300):
FCF1P9 HOXD3 CRABP2 HOXA1 HS6ST2 PRTG HOXA2 HOXD4 GALP NR6A1 HOXB3 FST TMEM132E GREB1L IGDCC3 SPSB4 CRABP1 MDK IGHVII-30-1 PSMC4 FGF3 ST6GALNAC2P1 ZIC3 HOXB5 MTCYBP10
EIF5A LEFTY2 FREM2 FIGNL2 RCOR2 ADM2 OR11H1 RARRES2P9 IGF2BP1 P2RX3 ESRRAP2 MRPS33P4 ELOA3BP KRT8P51 LRRN1 HOXB2 OR10V2P ENPP7P9 CLDN6 PCDH18 RBP1 SDK2 KNOP1P3 ASB9P1 SP5
ACTR3BP3 G6PC3 ASS1P4 OR13C5 CCDC160 MACROH2A2 ONECUT2 SETP1 MAGEB17 MFAP2 IGHVIII-38-1 COPS5P1 PPP1R26P2 HOXB4 SACK1A MYH10 G3BP1 PPP1R26P4 HOXC4 OR52J2P MEST ACVR2B OR1R1 HAND1 TMEFF1
IGHV3-50 CRACD ARID3B FAM47B PHKG1P4 KDM1A PDIA3 FBN3 TEAD2 ISYNA1 OR6C4 REM1 FAM218BP FZD10 TMEM88 RARB HOXC5 KANK4 SALL4P6 SET SALL1 APLNR PSMB5 DACT1 ADGRL2
NONO EPHA7 ZNF423 OR2Y1 GINS2 OR52J3 SLC39A1 CGB1 KRT8P5 LYPLA1P2 HNRNPA1 LGI1 ROR2 LIN28B TRIM71 SEMA3D IGFBP2 WNT3A COL26A1 CECR2 WLS CCNJ ADAMTS19 TENM3 BAK1P2
ZNF608 CTNNB1 QPRT HOXB9 MSX2 VN1R25P CBX1 TUBB TMCC1P1 KRT8P24 MID1 STMN1P2 MARCKSL1 CPXM1 TUBB3 LIN28A SNX18 VANGL2 SINHCAF KRT18P44 NT5DC2 YWHAE ARID3C FEM1AP4 HMGA2
KLHL13 XKR7 CYP26A1 NES PLEKHA8 OR2J2 PBX1 CDX4 GPC4 EWSR1 FRAS1 BTG3P1 SEMA6A TTC29 MT-ND4L KLHL4 SALL4 HPDL PSMC3 NPS FZD2 PHB1 CES5A HMGN2P26 DRC11L
SGO1P2 OR7C1 SAPCD2P4 YRDCP3 TMEM47 TSPAN12 CRB2 RHBDL3 HES3 PTPRS SMS OR4D6 SLC2A3 ADAMTS16 NDUFS5P5 PLEKHG4B DENND1A CNTFR TNFRSF19 EIF4A3 LRRC34P2 DYNC2I2 KIF26A ZWINT COL18A1
MAD2L1 IGKV2OR22-3 SKIDA1 CHD7 GPC6 RASL11B CENPVL3 CADM1 PRELID3BP2 PLPPR3 HMGB3P19 NUDT11 NEFL CELSR3 AXIN2 OR52J1P TMEM97 H2AZ1 PSMD10 IGFBPL1 MEIS2 HIC2 SC5D CDCA4 SPATA21
PTPN13 IGF2BP3 GPR151 OR5BE1P CROCCP1 AMOT CNTN2 PKP4P1 OLIG3 AIF1L BOC HACD3 MEIS3 CENPV MPST CACHD1 OR56B1 ZNF705D PDZRN3 PKDCC VN1R37P GMNN OR1P1 NXF4 FRMPD2B
PHOX2B KRT8P10 NKX6-1 PIR CTSV HOMER2P1 TSPAN6 PTK7 SMARCC1 RPL18A KRT8P17 OR2N1P THUMPD1P1 AGO1 MTCYBP12 CHAT DTX4 CBX2 IL17RD TUBG1 CEMIP2 TET1 TUBB2B SMARCB1 WDR18
TSPAN18 VCP COL4A5 PRMT1 LHX4 ERVFRD-3 DBN1 ARMCX2 HNRNPM OR10H3 GTF2IRD2P1 NIPSNAP1 SERPINH1 CHD4 EFNB2 USP10 OR4A2P APEX1 USP11 SMO PDLIM7 RBMXL3 DCAF13 SNRPE IGF2BP2
